# PD139605

Organism: Homo sapiens
Source: Probes & Drugs

Targets (4):
- F13A1 (coagulation factor XIII A chain): covalent; biochemical pActivity 6.14
- TGM1 (transglutaminase 1): biochemical pActivity 4.12
- TGM2 (transglutaminase 2): biochemical pActivity 6.66
- TGM3 (transglutaminase 3): covalent
